Organism: Homo sapiens
Source: Human Phenotype Ontology gene annotations

Genes with this phenotype in their diseases (1):
- APOE (apolipoprotein E): Dysbetalipoproteinemia (ORPHA:412, frequent)

Phenotype: Type IV atherosclerotic lesion
In type IV atherosclerotic lesions a dense accumulation of extracellular lipid occupies an extensive but well-defined region of the intima. This type of extracellular lipid accumulation is known as the lipid core. A fibrous tissue increase is not a feature, and complications such as defects of the lesion surface and thrombosis are not present. The type IV lesion is also known as atheroma. Type IV is the first lesion considered advanced in this classification because of the severe intimal disorganization caused by the lipid core. The characteristic core appears to develop from an increase and the consequent confluence of the small isolated pools of extracellular lipid that characterize type III lesions. The increase in lipid is believed to result from continued insudation from the plasma. Type IV lesions, when they first appear in younger people, are found in the same locations as adaptive intimal thickenings of the eccentric type. Thus, atheroma is, at least initially, an eccentric lesion.
Identifier: HP:0002635
Parent terms: is a Atherosclerotic lesion
